# Kuhnt-Junius degeneration

Organism: Xenopus tropicalis
Source: Alliance of Genome Resources disease annotations
Evidence codes: IEA electronic annotation

A form of RETINAL DEGENERATION in which abnormal CHOROIDAL NEOVASCULARIZATION occurs under the RETINA and MACULA LUTEA, causing bleeding and leaking of fluid. This leads to bulging and or lifting of the macula and the distortion or destruction of central vision.

Associated genes (41):
- anxa5 (annexin A5): marker via orthology, IEA based on ANXA5 (Hsa)
- apcs.2 (amyloid P component, serum, gene 2): implicated via orthology, IEA based on CRP (Hsa)
- apcs.3 (amyloid P component, serum gene 1): implicated via orthology, IEA based on CRP (Hsa)
- apoe (apolipoprotein E): implicated via orthology, IEA based on APOE (Hsa)
- c3 (complement C3): implicated via orthology, IEA based on C3 (Hsa)
- ccr2 (chemokine (C-C motif) receptor 2): marker via orthology, IEA based on CCR2 (Hsa)
- cfi (complement factor I): implicated via orthology, IEA based on CFI (Hsa)
- crp.1 (C-reactive protein, pentraxin-related, gene 1): implicated via orthology, IEA based on CRP (Hsa)
- crp.2 (C-reactive protein, pentraxin-related, gene 2): implicated via orthology, IEA based on CRP (Hsa)
- eln1 (tropoelastin 1): implicated via orthology, IEA based on ELN (Hsa)
- gstm1 (glutathione S-transferase mu 1): implicated via orthology, IEA based on GSTM1 (Hsa)
- gstt1 (glutathione S-transferase theta 1): implicated via orthology, IEA based on GSTT1 (Hsa)
- htra1 (htra serine peptidase 1): implicated via orthology, IEA based on HTRA1 (Hsa)
- htra4 (htra serine peptidase 4): implicated via orthology, IEA based on HTRA1 (Hsa)
- igf1 (insulin like growth factor 1): marker via orthology, IEA based on IGF1 (Hsa)
- igf1r (insulin like growth factor 1 receptor): marker via orthology, IEA based on IGF1R (Hsa)
- igfbp2 (insulin like growth factor binding protein 2): marker via orthology, IEA based on IGFBP2 (Hsa)
- il6 (interleukin 6): marker via orthology, IEA based on IL6 (Hsa)
- kdr (kinase insert domain receptor): implicated via orthology, IEA based on KDR (Hsa)
- kdrl (kinase insert domain receptor like): marker via orthology, IEA based on FLT1 (Hsa) | implicated via orthology, IEA based on FLT1 (Hsa)
- LOC100485927 (toll-like receptor 2 type-2): marker via orthology, IEA based on TLR2 (Hsa)
- LOC100490385 (glutathione S-transferase P 1): implicated via orthology, IEA based on GSTP1 (Hsa)
- LOC100491968 (complement C3): implicated via orthology, IEA based on C3 (Hsa)
- LOC100492134 (complement C3): implicated via orthology, IEA based on C3 (Hsa)
- LOC100492966 (A.superbus venom factor 1): implicated via orthology, IEA based on C3 (Hsa)
- LOC100497762 (complement C3): implicated via orthology, IEA based on C3 (Hsa)
- LOC100497914 (complement C3): implicated via orthology, IEA based on C3 (Hsa)
- LOC101730710 (glutathione S-transferase P 1): implicated via orthology, IEA based on GSTP1 (Hsa)
- LOC101734099 (complement C3): implicated via orthology, IEA based on C3 (Hsa)
- LOC108646250 (complement C3): implicated via orthology, IEA based on C3 (Hsa)
- loxl1 (lysyl oxidase like 1): implicated via orthology, IEA based on LOXL1 (Hsa)
- mthfr (methylenetetrahydrofolate reductase (NAD(P)H)): implicated via orthology, IEA based on MTHFR (Hsa)
- nos3 (nitric oxide synthase 3): implicated via orthology, IEA based on NOS3 (Hsa)
- pdgfb (platelet derived growth factor subunit B): marker via orthology, IEA based on PDGFB (Hsa)
- pdgfrb (platelet-derived growth factor receptor, beta polypeptide): marker via orthology, IEA based on PDGFRB (Hsa)
- pon2 (paraoxonase 2): marker via orthology, IEA based on PON1 (Hsa) | implicated via orthology, IEA based on PON1 (Hsa)
- sod2 (superoxide dismutase 2): implicated via orthology, IEA based on SOD2 (Hsa)
- tlr2 (toll like receptor 2): marker via orthology, IEA based on TLR2 (Hsa)
- tlr3 (toll like receptor 3): marker via orthology, IEA based on TLR3 (Hsa)
- vegfa (vascular endothelial growth factor A): implicated via orthology, IEA based on VEGFA (Hsa)
- vegfb (vascular endothelial growth factor B): implicated via orthology, IEA based on VEGFA (Hsa)

Identifier: DOID:10873
Synonyms: exudative age-related macular degeneration; Exudative Macular Degeneration; exudative senile macular degeneration of retina; Neovascular Age-Related Macular Degeneration; Wet Macular Degeneration; Wet Macular Degenerations
Parent terms: is a degeneration of macula and posterior pole; is a macular degeneration
